Organism: Candida albicans SC5314
Source: Candida Genome Database phenotype annotations

Genes whose perturbation gives this phenotype (4):
- VPS28 (ESCRT-I subunit protein): null, homozygous diploid, classical genetics PMID:17005841
- SNF7 (ESCRT-III subunit protein): null, homozygous diploid, classical genetics PMID:17005841
- TAC1 (Tac1p): null, homozygous diploid, classical genetics PMID:15590837
- NIK1 (Nik1p): null, homozygous diploid, classical genetics PMID:11270409

Phenotype: resistance to chemicals: normal (flucytosine)
Parent terms: is a resistance to chemicals: normal
